Relations of Homo sapiens MPV17 in curated interaction databases, through Pathway Commons

MPV17 interacts with ABCD3 (BioGRID) [PMID 22939629]; APEX1 (BioGRID) [PMID 28986522]; ATF2 (BIND) [PMID 15546613]; ATP6V1D (BioGRID) [PMID 22939629]; ATP6V1F (BioGRID) [PMID 22939629]; CD55 (BioGRID) [PMID 22939629]; CTNNB1 (BIND) [PMID 15735679]; CYB5R1 (BioGRID) [PMID 22939629]; E2F1 (BIND) [PMID 11799067, 15619620]; E2F3 (BIND) [PMID 11799067]; E2F4 (BIND) [PMID 11799067, 15525513, 15782160]; EGFR (BioGRID) [PMID 22939629]; ESR1 (BIND) [PMID 15345050]; FAM3C (BioGRID) [PMID 22939629]; FLI1 (BIND) [PMID 16007217]; FOXO3 (BIND) [PMID 15688014]; GPRC5A (BioGRID) [PMID 22939629]; HIF1A (BIND) [PMID 15780936]; HNRNPL (BioGRID) [PMID 22939629]; HNRNPR (BioGRID) [PMID 22939629]; HSCB (IntAct/BioGRID) [PMID 28380382]; JUN (BIND) [PMID 15546613]; LAMTOR3 (BioGRID) [PMID 22939629]; MBD1 (BIND) [PMID 14633992]; MBD2 (BIND) [PMID 14633992].
MPV17 interacts with MBD3 (BIND) [PMID 14633992]; MECP2 (BIND) [PMID 14633992]; MMGT1 (BioGRID) [PMID 22939629]; MOV10 (BioGRID) [PMID 22658674]; MRPL11 (BioGRID) [PMID 22939629]; MRPL13 (BioGRID) [PMID 22939629]; MRPL17 (BioGRID) [PMID 22939629]; MRPL22 (BioGRID) [PMID 22939629]; MRPL23 (BioGRID) [PMID 22939629]; MRPL32 (BioGRID) [PMID 22939629]; MRPL38 (BioGRID) [PMID 22939629]; MRPL40 (BioGRID) [PMID 22939629]; MRPL44 (BioGRID) [PMID 22939629]; MRPL51 (BioGRID) [PMID 22939629]; MRPS14 (BioGRID) [PMID 22939629]; MRPS16 (BioGRID) [PMID 22939629]; MSLN (BioGRID) [PMID 22939629]; MYC (BIND) [PMID 15780936]; NDUFA10 (BioGRID) [PMID 22939629]; NDUFA12 (BioGRID) [PMID 22939629]; NDUFA4 (BioGRID) [PMID 27499296]; NDUFB4 (BioGRID) [PMID 22939629]; NDUFB5 (BioGRID) [PMID 22939629]; NDUFB6 (BioGRID) [PMID 22939629]; NDUFB7 (BioGRID) [PMID 22939629].
MPV17 interacts with NDUFB9 (BioGRID) [PMID 22939629]; NDUFS6 (BioGRID) [PMID 22939629]; NDUFS7 (BioGRID) [PMID 22939629]; NDUFS8 (BioGRID) [PMID 22939629]; PEX5 (BioGRID) [PMID 20178365]; POLR2A (BIND) [PMID 15899964]; PTCD3 (BioGRID) [PMID 22939629]; PUF60 (BioGRID) [PMID 22939629]; RALA (BioGRID) [PMID 22939629]; RBL2 (BIND) [PMID 15525513]; RHOA (BioGRID) [PMID 22939629, 31871319]; RPS15 (BioGRID) [PMID 22939629]; SCFD1 (BioGRID) [PMID 22939629]; SFXN3 (BioGRID) [PMID 22939629]; SLC25A24 (BioGRID) [PMID 22939629]; SP1 (BIND) [PMID 15780936]; SYCE1 (IntAct/BioGRID) [PMID 26871637]; TAF1 (BIND) [PMID 12808131, 15899964, 15988478]; TP53 (BIND) [PMID 15780936, 16009130]; UQCRFS1 (BioGRID) [PMID 22939629]; UQCRH (BioGRID) [PMID 22939629]; VDAC2 (BioGRID) [PMID 22939629]; ZRANB1 (BioGRID) [PMID 35944360].